Abca5
Mus musculus, miEAA, miRTarBase mature

microRNAs (4):
- mmu-miR-1892
- mmu-miR-26a-5p
- mmu-miR-26b-5p
- mmu-miR-5120
